Organism: Homo sapiens
Source: Harmonizome dataset CCLE Cell Line Gene Mutation Profiles
Set type: cell line
Association: gene-cell line associations by mutation of gene in cell line
Measurement: gene mutation by hybrid capture sequencing

Genes (108):
ABCC4, ADAM17, ADAM28, ADAMTS19, AFDN, AKAP12, AMER1, ASPH, ATP11A, ATR, BRD2, CDH2, CDK13, CDKL5, CEP43, CHD9, CLTCL1, CNTN5, CNTRL, COL3A1, CREB3L2, CUBN, CXCL12, CYP3A4, DACH1,
DAPK1, EEF1D, EP300, EPHA5, EPHA6, FANCD2, FBXW7, FLI1, FLNB, FLT1, FN1, FZD1, GATA1, GOLGA5, GRIA3, GRIN2A, GUCY2C, HDAC2, HSP90B1, IKZF3, ILK, INHBA, KLK7, KRAS, LAMA1,
LETM2, LRP1B, LRRC7, MAF, MAML3, MAP2K1, MAP2K3, MAP3K1, MAP3K14, MAP3K5, MAPK12, MAPK4, MSH3, MTCP1, NACA, NAV3, NBN, NCAM1, NCOA1, NCOA3, NEK3, NFIA, NFKB1, NIN, NLRP3,
NPAP1, NPM1, NR1H2, NSD3, PAX3, PER1, PIK3C2G, PKHD1, PKN2, PRKACB, PRKAR1A, PRKDC, PTPN22, PTPRD, RARB, RASGRF2, RECQL4, ROBO2, RPS6KL1, SERPINB4, SOCS3, STK31, STK38L, SUZ12, TMEM123,
TNFAIP3, TNK2, TNN, TNRC6B, TTN, ULK1, USP6, VEGFC

Set: NCIH1944
disease: adenocarcinoma; non-small cell lung cancer (lung primary) (Cell Line Ontology, CLO_0008032)
